Organism: Gallus gallus
Source: Gene Ontology annotations
Aspect: molecular function
Evidence codes: IBA biological aspect of ancestor; IEA electronic annotation

Genes annotated directly (5):
- SLC35B1 (solute carrier family 35 member B1): enables, IEA
- SLC25A6 (solute carrier family 25 member 6): enables, IEA; IBA
- SLC25A5 (solute carrier family 25 member 5): enables, IEA
- SLC25A4 (solute carrier family 25 member 4): enables, IEA
- A0A8V0YYX9: enables, IEA; IBA

GO term: ATP:ADP antiporter activity
Catalysis of the reaction: ATP(out) + ADP(in) = ATP(in) + ADP(out).
Identifier: GO:0005471
Synonyms: adenine nucleotide translocase; ADP/ATP carrier protein; ADP/ATP translocase; ATP/ADP exchange; ATP/ADP exchanger
Parent terms: is a ATP transmembrane transporter activity; is a ADP transmembrane transporter activity; is a antiporter activity
